HSP60
Saccharomyces cerevisiae, YeastEnrichr library PPI Hubs BioGRID 2018

Set type: interaction partners of the named gene

Genes (91):
ACS2, ADA2, ALT1, APE2, ARP6, BAT1, BAT2, BCY1, BFR1, BRE5, CCP1, CCT3, CDC28, CDH1, CMK1, CMR1, COQ6, COX20, CSE4, CSN9, DHH1, ERV14, EXP1, FUS3, GID7,
GIS2, GLC7, HFI1, HSP10, HSP60, HSP82, ILV1, KRE6, LSM1, LTE1, MCM5, MCM7, MGE1, MIC60, MIR1, MKT1, MMS22, MRM1, NAB2, NPA3, NSL1, ORC1, PFK1, PHO4, POR1,
PRS3, PSA1, PTK2, PUF2, PUF3, RAD51, RPG1, RPN11, RPO41, RPS0A, SAM50, SAS2, SCL1, SDD3, SEC10, SEC28, SET4, SLM3, SSA1, SSB2, SSC1, SUP35, SWD2, TAF5, TAF9,
TAM41, TIF6, TIM23, TIM44, TIM50, TMA108, TOM1, TPK1, TSC13, TUB3, UBC, UBP3, UBP8, VID24, VID30, YPL247C
